Organism: Homo sapiens
Source: ChEA3 tissue library, lymphatic
Content: genes co-expressed with the factor in samples of this tissue

Co-expressed genes (300):
HPSE2, ASPN, STXBP6, CTSK, SYNDIG1, CCN5, GLT8D2, DPT, TPD52L1, PDLIM3, ECM2, MYOC, MMP2, DTNA, CFD, EDIL3, TCEAL3, CASQ2, OMD, GAS1, OSR2, HOXC10, RPRM, DSTN, MXRA8,
TPM2, HSPB3, DOK5, MFAP4, COPZ2, RASL12, TMEM74, MAP6, PLCXD3, DES, APCDD1, ATP1A2, HRCT1, NEXN, FXYD1, PLAC9, HIGD1AP11, RRAD, XG, CNN1, PHYHIP, HSPB2, RP11-481H12.1, MGP, SCARA5,
RP11-309L24.6, SGCA, RIPPLY2, SOD3, NXPH3, CRLF1, DBNDD2, DMRT3, PRELP, BCL2L2, HSPB2-C11orf52, ANGPTL1, PLN, HMGCLL1, CSRP1, TMOD1, OGN, LHFPL6, IGFBP6, CAP2, GSTM5, TUBAL3, FEZ1, NBL1, GSC,
ACTA2, FMOD, SFRP1, CKMT2, CSDC2, GPNMB, MFAP5, KLF4, CRYAB, GDF10, FAM180B, TPM1, CPE, SBSPON, DAB1, LGALS3, RAB9B, TCEAL4, PLA2G5, PDZRN4, LMX1A, TCEAL1, LNP1, NTN1, CCN3,
PDZRN3, AEBP1, CCDC3, SORBS1, SH3BGR, OLFML3, MYLK, DCAF12L2, ACKR3, HSPB7, DCN, SGCB, RBM24, RERG, ABCA10, C1QTNF2, HOXC12, SMIM10, TENT5B, TMEM35A, CCL8, EN1, PODN, CLEC3B, JPH2,
MAOB, MT1M, ANO1, GPC3, CPXM2, SELP, PRKAA2, EGR1, DPYSL3, SPEG, C1QTNF7, PNCK, ANGPTL2, HAPLN2, TPPP3, SCARA3, FZD7, TMEM47, ALDH1A2, IRAG1, MYLKP1, KLF11, PI16, LMOD1, FILIP1L,
PLA2G4A, SERTAD1, ACTG2, PPP1R14A, CORO6, PDGFRL, CYP4Z1, GNAL, LSAMP, SGCD, FUNDC2, MLF1, HSPB8, TCEAL7, THBD, NRN1, KCNS2, ID4, ENTREP1, TNXB, EGR3, ANGPTL5, CYP4X1, PLA1A, MSRB3,
LDB3, NPAS4, KCNMB1, SMOC2, DNAJB5, SLC25A4, HEY2, RNF180, VIT, LUM, PLAAT1, SELENOM, NTRK3, ADAM33, GINM1, GADD45B, PCOLCE2, SCRG1, CCDC110, MYOCD, SLC26A10P, CCDC85A, RP11-145O15.2, LAPTM4A, PTGIS,
POMGNT2, GSN, SH3GL2, DNAJC18, CRTAP, WNT2, RAMP2, COMP, CFL2, SERPINB1, SGCE, CXCL2, CHRDL1, AQP1, IL33, FBLN1, C5orf46, S100A13, PPL, PDGFC, ITIH5, CDC50B, KITLG, NPTN, RPE65,
LRRN4CL, IGSF10, ROBO3, APOBEC1, FABP3, ATF3, TGFB3, C1orf54, LEFTY2, RAMP3, TAGLN, COXFA4, GRID1, HOXC6, OSBPL1A, SLMAP, RPL9P31, AOC3, KANK2, SLC1A7, TUSC1, RXRG, FOXP2, EBF2, MRPL33,
FAM184A, PDE1A, APOLD1, THBS4, FBLN2, TTLL7, ANKRD29, GLRB, TBX15, CCDC140, TEAD3, GASK1A, PCDHB4, AC013461.1, COX7A1, NFIL3, EFEMP2, COL16A1, BAG2, PLPPR4, HBEGF, ARL2, NDUFS4, TRPC4, SPARCL1,
RAPGEF4, PLPP3, RP11-339A7.1, PALM, NDN, ADGRL3, MMP23A, HOXC9, PAMR1, PDGFD, CYBRD1, OXGR1, MYH11, TMEM252, VCX, HMGB3P10, HR, SNX18P27, FHL2, FILIP1, RSPO3, XXBAC-BPG116M5.17, C1QTNF1, RAB23, CDKN1A

Transcription factor: SHOX2 (SHOX homeobox 2)
